Organism: Candidozyma auris
Source: Gene Ontology annotations
Aspect: biological process
Evidence codes: IEA electronic annotation

Genes annotated directly (1):
- B9J08_004736: acts upstream of or within, IEA

GO term: mismatch repair involved in maintenance of fidelity involved in DNA-dependent DNA replication
A mismatch repair process that corrects errors introduced that ensures the accuracy of DNA replication.
Identifier: GO:0070716
Parent terms: is a mismatch repair; part of DNA-templated DNA replication maintenance of fidelity
Child terms with annotated genes: ribonucleotide excision repair (1)
